SOHLH1 (spermatogenesis and oogenesis specific basic helix-loop-helix 1)
Homo sapiens, ChEA3 tissue library, heart

Content: genes co-expressed with the factor in samples of this tissue

Co-expressed genes (300):
CSN2, MICF, TRBV23-1, TRBJ1-4, TRBJ1-3, TRBV4-3, USP9YP18, TRBV11-3, IGKV2-26, TRBJ1-2, TRBJ2-1, TRBV7-1, CDY14P, CDY23P, TRGJP1, RP5-1108M17.5, AC138647.1, TRBV6-1, TRDJ1, SNX33P1, IGHV1OR16-4, CYB5AP5, IGKV1D-35, AC245015.1, AP000567.27,
GU182352.4, IGKV1OR2-3, RP4-639J15.2, RPS2P25, OR11H13P, AL050303.12, SCGB2A1, RP11-726G23.10, GU182339.12, GU182347.12, OR7E156P, RP11-244H18.4, ACTL9, AC007322.1, RP11-451O18.1, IGHV3OR16-12, DUXAP2, CST9L, LL22NC03-88E1.18, LYZL6, RP11-609L23.3, MAGEB4, IGLV3-13, OR6C76, PDLIM1P3,
RP11-218D6.3, AC012497.2, AC016908.1, ACE3P, AL591704.9, B3GNTL1P2, BOD1P2, BSNDP4, CA5AP1, CDY18P, COTL1P1, CTC-661I16.2, CTD-3051L14.13, ELL2P2, FAM90A8, HMGN2P22, IGLV3-24, MTCYBP1, OR10X1, OR2P1P, OR2T2, OR4A13P, OR4C11, OR4K16P, OR51V1,
OR52E2, OR7A15P, PRAMEF9, PYHIN5P, RARRES2P5, RNASE12, RP1-172B20.6, RP11-118E9.1, RP11-118G23.4, RP11-144A16.4, RP11-149P14.1, RP11-163O19.1, RP11-219H23.1, RP11-21G20.4, RP11-32D4.1, RP11-346K17.3, RP11-432M8.15, RP11-467I20.5, RP11-528A4.3, RP11-56P9.10, RPL37P4, SLC16A14P1, TAS2R16, ELOCP24, TRAV11,
TRIM64DP, UBE2V1P4, UBTFL7, USP9YP34, OR4A3P, CYCSP53, LCE6A, RP11-197P3.1, DEFB105A, OFD1P12Y, OR52E3P, RP11-474L11.3, RPS29P13, AC079395.1, PRYP1, RP4-801G22.3, OR5BC1P, AF146191.8, CDCA4P3, MRM3P2, HSFY5P, IGHVIII-20-2, ARF1P3, RP11-379K17.2, RP5-1193P9.4,
OR9Q2, OR1E3, BTG3P1, NEFLP1, RP11-163O19.16, GRPEL2P1, RP11-542E6.3, RP11-344L13.1, KRTAP8-1, RP11-955H22.4, IGLV1-62, RP11-736G13.2, RP11-1109M24.12, MTCO3P27, OR5D17P, AC016727.3, CRYGA, AC114812.5, RP11-81H14.4, RP11-32A1.2, RP11-3M1.3, CYP2C58P, RP11-401G5.1, AKAP8P1, RP11-14J7.7,
AC004987.10, RP11-284L19.1, RP4-604G5.3, OR4C45, CCR12P, TRBV6-7, RP11-51C14.1, SNX3P1X, RP11-81B23.1, AC009091.1, RABEPKP1, OR4P1P, IGHV1-68, MTCL1P1, GAGE2A, H2AC3P, RP11-373D7.1, CTD-3233P19.7, OR5B15P, PPP4R3C, RP5-1116H23.1, RP11-790I12.4, RP11-1217F2.21, RP11-575G13.3, OR51H1,
PFN3, RP11-44F14.4, DHFRP2, SETD6P1, OR8C1P, TSPY11P, XXBAC-BPG299F13.15, PAGE1, ZNF733P, EFL1P2, LL0YNC03-29C1.1, RP11-552E4.5, RP11-392C20.1, VN1R32P, NUP210P1, KRTAP11-1, RP11-795A2.2, RP11-76N22.1, DEFB112, OR5M4P, RP11-737F10.1, SSX9P, TXNP3, RP11-46D6.4, OR10H1,
RPL12P5, RP11-134G8.2, APOOP2, OR10AG1, TRBJ1-5, TRBV8-2, RP11-344N17.9, MARK2P5, KRTAP9-2, RP11-7G12.2, RP11-457D20.1, RP11-344G13.2, AC114814.2, AC092568.1, AC062016.2, RPL30P16, RP11-572H4.1, CSTP1, MTND3P19, OR5H1, OR5M8, OR8J1, RP11-247C2.1, RP11-697E23.1, RP11-712C7.2,
SMC4P1, TRMT112P1, SIAH1P1, CHMP1AP1, IGLVIV-65, MTCO2P4, RP1-197O17.3, RP11-382F24.1, RP11-1072N2.4, AC098592.6, RP11-962G15.2, EEF1A1P37, CYP4F9P, RP11-143E21.1, RP11-22K10.1, RP11-521P1.1, RP11-585K6.2, RP11-688D15.1, RP11-715L17.1, RP13-483F6.2, RP11-282M24.1, PGBD4P8, RP11-170L3.5, RP11-79C6.1, RP5-1068H6.1,
SLC5A4P1, YWHAQP9, AB019438.66, ABC12-47043100G14.2, ABC8-43014700C16.1, ABC9-43961700F1.1, ABHD17AP7, AC004386.3, AC005040.3, AC005042.1, AC005176.3, AC005626.3, AC005794.1, AC006070.12, AC006133.3, AC006335.10, AC006445.1, AC006499.9, AC007064.29, AC007136.1, AC007322.3, AC007322.5, AC007967.2, AC008622.1, AC008641.1,
AC008746.10, AC008984.5, AC008984.6, AC009121.1, AC009237.13, LINC03052, AC009237.6, AC009480.4, AC009491.1, AC009518.3, AC009892.2, AC009969.1, AC010086.5, AC010141.1, AC010141.6, AC010141.8, AC010154.2, AC010518.2, AC010518.3, AC011380.1, AC012363.1, AC015818.6, AC016734.1, AC018902.1, AC019185.3
